PMC10164992-Table 2.xlsx-ERBB4 Co mutations-Gene ERBB4
Homo sapiens, Enrichr library Rummagene kinases

Study: PMC10164992
Set type: gene sets mined from supplementary tables of open-access papers
Resource: https://rummagene.com/

Genes (175):
AKT1, AMER1, ANKRD11, APC, AR, ARAF, ARHGAP35, ARID1A, ARID1B, ASXL1, ASXL2, ATM, ATR, ATRX, AURKB, AXIN2, BBC3, BMPR1A, BORCS8-MEF2B, BRAF, BUB1B, CARD11, CARM1, CBL, CCND1,
CDH1, CDKN1A, CDKN2A, CIITA, DDR2, DICER1, DMC1, DMD, DNMT1, DNMT3A, DOT1L, EGFR, EIF4E, ELANE, EP300, EPHA3, EPHA7, EPHB1, ERBB2, ERBB3, ERBB4, ERCC4, ERCC5, ESR1, ETV1,
FANCB, FANCC, FAS, FAT1, FBXW7, FGFR1, FGFR2, FGFR4, FLT1, FLT3, FLT4, FOXL2, FOXP1, GATA2, GATA3, GLI1, GSK3B, H1-2, HGF, HOXB13, IGF1R, IKZF1, IL7R, INPP4B, IRF4,
IRS2, KDM5A, KDM5C, KDM6A, KDR, KEAP1, KLF4, KMT2A, KMT2B, KMT2C, KMT2D, KRAS, LATS1, MAP3K1, MAPKAP1, MED12, MEF2B, MEN1, MGA, MITF, MSH2, MST1R, MTA1, MTOR, MUTYH,
MYBL1, MYCN, NBN, NF1, NOTCH1, NOTCH2, NOTCH3, NOTCH4, NPM1, NTRK2, PAK5, PARP1, PAX5, PBRM1, PDGFRA, PGR, PHOX2B, PIK3CA, PIK3R1, PLCG2, PMS2, POLD1, POLE, PPP2R1A, PRDM1,
PRKAR1A, PRKCZ, PRPF8, PTCH1, PTEN, PTPRD, PTPRT, RAD21, RAD51D, RAD54B, RASA1, RB1, RBM10, RECQL4, REL, RICTOR, RIF1, RNF43, ROS1, RUNX1, SDHA, SDHAF2, SERPINA1, SETD2, SF3B1,
SMAD4, SMARCA4, SMARCB1, SMC3, SMO, SOCS1, SOS1, SPOP, STK11, TAP1, TBX3, TCF3, TCF7L2, TERT, TET1, TET2, TNFAIP3, TP53, TSC1, TSC2, USP28, VHL, WT1, XPC, ZFHX3
